ASCL4 (achaete-scute family bHLH transcription factor 4)
Homo sapiens, ChEA3 tissue library, endocrine glands

Content: genes co-expressed with the factor in samples of this tissue

Co-expressed genes (300):
RP11-300I6.5, RP11-468N14.6, RP11-393B14.2, RP11-404E12.1, CCL1, CD8B2, RP11-178A10.3, RP3-344J20.3, RP11-547M24.1, ZNF92P1Y, THEMIS3P, RP11-570J4.1, OR7E11P, OR7E136P, AP001425.14, CCNB1IP1P3, RP11-432M8.18, RP11-494O16.3, TRDJ3, SUMO2P20, AC003958.6, ZNF402P, RP11-1053O12.1, AC009963.5, RP11-77P16.3,
RP11-440E5.1, IFNA21, PDCL2P2, RP11-252P18.1, RP11-1042B17.4, FAM231B, TPT1P3, IGKV2OR2-8, AC079907.1, AL139333.1, RD3L, BDH2P1, FAM8A6P, RP11-723C11.2, ABHD17AP9, RP11-382N13.6, RP11-485C11.1, HMGB1P15, RP11-552J9.1, RPL12P43, RPL37P3, RP3-508D13.1, PRR13P7, EEF1A1P37, AC090453.1,
MYO5BP3, CPXCR1, MTCO3P8, RP11-368P15.1, OR2M3, RPS15AP27, RP11-712B9.5, RP13-347D8.7, RP11-598D12.2, RP11-231C14.8, AC139085.2, VN1R69P, RP11-66N11.6, RP11-973N13.5, RP11-589C21.2, IRX1P1, OR4D8P, RP11-468N14.09, RPL39P, RP11-476I15.5, AC099799.1, AC024082.4, GU182351.6, CHCHD3P1, HLA-U,
OR5T3, AL022345.11, OR6C4, CDY2A, RP11-270L13.1, AC006960.5, OR5D17P, OR5AO1P, OR7E87P, TSPY4, RP11-738O11.13, AC005255.3, RP11-147B8.1, ZNF734P, CA5B, OR8K3, RP11-605F14.2, FEM1AP1, OR5M10, OR10P1, FMO10P, TSPY6P, NKX2-4, CKBP1, RP11-747H12.1,
RP1-188K17.2, RP11-126O22.2, RP11-521P1.1, RP11-649E7.8, RP11-345I18.6, CTD-2282P23.1, RP11-438F14.10, MAS1L, OR5J7P, OR8H3, RP3-365I19.2, RP11-496I2.8, RP11-639F1.1, MAGEB5, RP11-386D6.3, OR4A1P, RP11-158D2.1, RP11-314A15.2, DPRXP6, XKRYP7, CTC-457E21.4, OR5AQ1P, S100A7P3, OR4A41P, PRAMEF10,
MPC1L, NUS1P3, RP11-712C7.2, TAS2R16, POLR3KP1, RP11-257I8.1, FRG2HP, AL356806.3, TLR12P, DUX4L47, OR1D5, OR5M6P, LCN9, AC006262.11, OR6K2, LGALS7B, RP11-119H12.5, OR1S1, CTB-88F18.3, OR4S2, TRIM48, RP11-715I4.1, RP11-703I16.2, RP11-169I9.2, NDUFS5P2,
OR10G3, NKX2-6, CSHL1, OR7E103P, OR5D13, UBTFL2, RP11-158C21.3, ATG4AP1, TSPY13P, RP11-103C3.2, OR2V2, OR5M5P, HMGB1P25, RP11-843B15.1, ZNF519P4, RPL21P38, RP3-366N23.4, RP11-451J24.1, COTL1P1, POLR2LP1, HMGN1P26, AC010184.1, RPL30P10, OR4C12, OR4D9,
NDUFA5P6, RP11-380I10.2, RP11-1236K1.11, LCE4A, SMIM11P1, OR52J1P, RPL34P3, RP11-1079J22.1, CTD-2323K18.3, IGLVI-63, MRPS18CP6, RP11-3M1.3, TRDJ4, RP11-420K14.3, RP13-77O11.8, SSX15P, CD207, PPP1R2C, RP11-468N14.7, ACTR3BP6, SMIM9, RP11-589B3.7, RP11-1H8.6, AP000275.64, TMED10P2,
EIF4EBP2P3, RP11-359P18.7, AC008746.10, HLA-DRB9, AC073135.2, RP11-407A16.1, OR5M1, RP11-536C10.14, AC006130.4, RP11-735A19.2, FAM90A18, FAM90A19, OR5D14, OR56A1, BMP15, GAGE12H, RP11-1K3.1, MTCYBP29, TRDJ2, AC005229.5, IGLJ7, MPTX1, PHKG1P4, RP11-95P2.4, AC093162.3,
RPL23AP72, RP11-1324A7.2, OR10AH1P, OR7E145P, RP11-46I8.1, OR14C36, MRPL57P1, TMEM97P2, ART2BP, BP-2168N6.1, FAM90A22, RP11-281O15.5, AC003682.17, SAGE2P, SEPTIN14P8, RBMY1D, SCGB1D4, TRAPPC13P1, SMIM21, RP11-737G21.1, HIGD1AP11, CTD-2509G16.3, KRTAP8-2P, RP3-344J20.1, RP11-351I24.3,
SSU72L6, TAAR3P, RP3-422G23.3, OR7E109P, IFNA14, KRTAP21-3, GM2AP2, RP3-418A9.3, MTCO3P5, BNIP3P6, SNRPGP17, RP11-374M1.7, SNX18P27, RP3-416J7.1, RP11-158O16.1, OR51F4P, TRAJ61, CTB-83J4.3, RP11-432M24.4, DNAJA1P1, RP11-287F9.1, GSG1L2, OR8I2, AC010095.6, RP11-15D14.2,
RPS23P4, BMP6P1, RP11-622J9.1, RP11-552E4.5, OR7A15P, RP1-93L7.4, TPM3P3, RP4-552O12.1, RP11-373D7.1, OR2Y1, CTD-2206N4.5, PPP1R11P1, RP11-713P14.1, DPH3P2, GLUD1P5, RP11-432M8.11, SURF6P1, CTA-150C2.20, KRTAP20-3, RP11-111F5.1, RP1-20N18.10, IGHD3-22, IGHVIII-2-1, OR7E160P, OR10G1P
